# oocyte/zygote/embryo maturation arrest 5

Organism: Homo sapiens
Source: Rat Genome Database disease ontology annotations
Evidence codes: IAGP association of genotype and phenotype

An oocyte/zygote/embryo maturation arrest that is characterized by female infertility due to inability of the oocyte to exit metaphase II, resulting in fertilization failure and that has material basis in homozygous or compound heterozygous mutation in the WEE2 gene on chromosome 7q34.

Genes annotated directly (1):
- WEE2 (WEE2 oocyte meiosis inhibiting kinase): IAGP from OMIM

Identifier: DOID:0061307
Synonyms: oocyte maturation defect 5; OOMD5; OZEMA5
Parent terms: is a autosomal recessive disease; is a oocyte/zygote/embryo maturation arrest; is a Female Infertility
